GO term: structural constituent of chromatin
Species: Aspergillus nidulans FGSC A4
Database: Gene Ontology annotations
Description: The action of a molecule that contributes to the structural integrity of chromatin.
Identifier: GO:0030527
Parent terms: is a structural molecule activity
Aspect: molecular function
Evidence codes: IBA biological aspect of ancestor; IEA electronic annotation

Genes annotated directly (1):
- hhoA: enables, IEA

Genes annotated directly: enables, IBA; IEA (7):
ANIA_06554 hhfA hhfB hhtA htaA htbA htz1
